Gene list: Sialidosis type 1 ORPHA:812
Species: Homo sapiens
Database: Enrichr library Orphanet Augmented 2021
Set type: genes associated with a disease
Resource: http://www.orphadata.org/

Genes (101):
ADPRS, AKR1A1, ALG1, ALG2, ASL, ATG101, ATP6AP1, ATP6V0B, AUP1, CD63, COMMD5, CYB561D2, DDOST, DNASE2, DOLK, DPAGT1, EDEM2, EMC7, ERGIC3, ERP29, FUCA1, GALE, GBA1, GDF15, GLB1,
GLMP, GMPPA, GNPDA1, GNS, GRN, HACL2, HEXA, HEXB, HM13, JAGN1, LMAN2, LRPAP1, LYSET, MANF, MGAT1, MOGS, MPDU1, MUL1, MYDGF, NAGLU, NANS, NELFE, NEU1, NPC2, NSDHL,
ORMDL2, OS9, PDIA6, PIGT, PLA2G15, PLOD3, POR, QPCTL, RCE1, RNF114, RNF181, RPN1, RPN2, SDF2, SDF2L1, SDSL, SEC13, SEC61A1, SELENOS, SERTAD1, SERTAD3, SESN2, SIL1, SLC35A2, SLC35B1,
SLC35B2, SLC39A1, SLC39A7, SLC52A2, SLC61A1, SLC66A1, SPNS1, SQSTM1, SSR2, SURF4, SYS1, TBL2, TCTN3, TM9SF1, TMBIM6, TMED9, TMEM147, TMEM150A, TMEM179B, TMEM205, TMEM208, TOR1B, TPRA1, VPS25, YIF1A,
YIPF3
